Organism: Xenopus laevis
Source: Gene Ontology annotations
Aspect: molecular function
Evidence codes: ISS sequence or structural similarity

Genes annotated directly (1):
- c3.L (complement C3 L homeolog): enables, ISS

GO term: antigen binding
Binding to an antigen, any substance which is capable of inducing a specific immune response and of reacting with the products of that response, the specific antibody or specifically sensitized T-lymphocytes, or both. Binding may counteract the biological activity of the antigen. Antigen binding by an MHC protein complex allows the antigen to be displayed to a T cell or NK cell.
Identifier: GO:0003823
Parent terms: is a binding
